PMC3530456 F5
Homo sapiens, Enrichr library PFOCR Pathways 2023

Study: PMC3530456
Set type: genes read from a pathway figure of a published paper
Resource: https://pfocr.wikipathways.org/

Genes (57):
- LILRB4 (leukocyte immunoglobulin like receptor B4)
- PIRA13
- MPPED2 (metallophosphoesterase domain containing 2)
- CEBPB (CCAAT enhancer binding protein beta)
- PIRA12
- GPNMB (glycoprotein nmb)
- KCNC4 (potassium voltage-gated channel subfamily C member 4)
- AXL (AXL receptor tyrosine kinase)
- KCNJ12 (potassium inwardly rectifying channel subfamily J member 12)
- IGSF6 (immunoglobulin superfamily member 6)
- CCR1 (C-C motif chemokine receptor 1)
- MLC1 (modulator of VRAC current 1)
- LILRA6 (leukocyte immunoglobulin like receptor A6)
- IKZF1 (IKAROS family zinc finger 1)
- PIRA6
- PLXDC2 (plexin domain containing 2)
- RAET1E (retinoic acid early transcript 1E)
- LILRB3 (leukocyte immunoglobulin like receptor B3)
- TLE5 (TLE family member 5, transcriptional modulator)
- LILRB4A
- PFKM (phosphofructokinase, muscle)
- RUNX3 (RUNX family transcription factor 3)
- GJB2 (gap junction protein beta 2)
- PIRA2
- SLC11A1 (solute carrier family 11 member 1)
- DAB2 (DAB adaptor protein 2)
- PEG10 (paternally expressed 10)
- CLEC4A2
- LINGO2 (leucine rich repeat and Ig domain containing 2)
- PLCB4 (phospholipase C beta 4)
- PLSCR1 (phospholipid scramblase 1)
- TXNIP (thioredoxin interacting protein)
- LSP1 (lymphocyte specific protein 1)
- TCF7 (transcription factor 7)
- TYRP1 (tyrosinase related protein 1)
- DMBT1 (deleted in malignant brain tumors 1)
- FURIN (furin, paired basic amino acid cleaving enzyme)
- TNFSF10 (TNF superfamily member 10)
- SLC26A4 (solute carrier family 26 member 4)
- PIRA1
- MET (MET proto-oncogene, receptor tyrosine kinase)
- FGF18 (fibroblast growth factor 18)
- NRN1 (neuritin 1)
- PIRB
- LUM (lumican)
- FMO1 (flavin containing dimethylaniline monoxygenase 1)
- LILRB4B
- FGFR1 (fibroblast growth factor receptor 1)
- PSAP (prosaposin)
- CLEC4A (C-type lectin domain family 4 member A)
- NNAT (neuronatin)
- CTNND2 (catenin delta 2)
- FRAT1 (FRAT regulator of Wnt signaling pathway 1)
- BCAS1 (brain enriched myelin associated protein 1)
- TREM2 (triggering receptor expressed on myeloid cells 2)
- MSX2 (msh homeobox 2)
- FBP1 (fructose-bisphosphatase 1)
